Gene list: COPI-independent Golgi-to-ER retrograde traffic
Species: Homo sapiens
Database: Harmonizome dataset Reactome Pathways 2024
Link: https://reactome.org/PathwayBrowser/#/R-HSA-6811436
Set type: pathway
Association: protein-pathway associations from curated pathways
Measurement: association by literature curation

Genes (52):
ACTR10, ACTR1A, AGPAT3, BICD1, BICD2, CAPZA1, CAPZA2, CAPZA3, CAPZB, DCTN1, DCTN2, DCTN3, DCTN4, DCTN5, DCTN6, DYNC1H1, DYNC1I1, DYNC1I2, DYNC1LI1, DYNC1LI2, DYNLL1, DYNLL2, GALNT1, GALNT2, PAFAH1B1,
PAFAH1B2, PAFAH1B3, PLA2G4A, PLA2G6, RAB18, RAB3GAP1, RAB3GAP2, RAB6A, RAB6B, TUBA1A, TUBA1B, TUBA1C, TUBA3C, TUBA3E, TUBA4A, TUBA4B, TUBA8, TUBAL3, TUBB1, TUBB2A, TUBB2B, TUBB3, TUBB4A, TUBB4B, TUBB6,
TUBB8, TUBB8B
